Organism: Saccharomyces cerevisiae S288C
Source: Saccharomyces Genome Database phenotype annotations

Genes whose perturbation gives this phenotype (1):
- RIP1 (ubiquinol--cytochrome-c reductase catalytic subunit RIP1): null, classical genetics PMID:19952509

Phenotype: resistance to chemicals: increased (methylmercury(.))
Parent terms: is a resistance to chemicals: increased
